Gene set: PMC6547541-13059 2019 1713 MOESM2 ESM.xlsx-Clo DN-Unnamed 44
Species: Homo sapiens
Database: Enrichr library Rummagene signatures
Study: PMC6547541
Set type: gene sets mined from supplementary tables of open-access papers
Resource: https://rummagene.com/

Labelled down (44):
- FYRD1 (FYRN and FYRC domains INO80 complex interactor 1)
- KLC4 (kinesin light chain 4)
- NADK (NAD kinase)
- NET1 (neuroepithelial cell transforming 1)
- NME1-NME2 (NME1-NME2 readthrough)
- NME2 (NME/NM23 nucleoside diphosphate kinase 2)
- NME2P1 (NME2 pseudogene 1)
- NOP14 (NOP14 nucleolar protein)
- OSBPL7 (oxysterol binding protein like 7)
- PABPC4 (poly(A) binding protein cytoplasmic 4)
- PARP10 (poly(ADP-ribose) polymerase family member 10)
- PLEC (plectin)
- PRKDC (protein kinase, DNA-activated, catalytic subunit)
- PTPA (protein phosphatase 2 phosphatase activator)
- RB1CC1 (RB1 inducible coiled-coil 1)
- RBPJ (recombination signal binding protein for immunoglobulin kappa J region)
- RLIM (ring finger protein, LIM domain interacting)
- RNF144A (ring finger protein 144A)
- RPL39 (ribosomal protein L39)
- SCYL1 (SCY1 like pseudokinase 1)
- SETMAR (SET and mariner transposase domain methyltransferase)
- SHPK (sedoheptulokinase)
- SLC25A16 (solute carrier family 25 member 16)
- SLC25A19 (solute carrier family 25 member 19)
- SLC2A8 (solute carrier family 2 member 8)
- SLC35D2 (solute carrier family 35 member D2)
- SNRNP70 (small nuclear ribonucleoprotein U1 subunit 70)
- SP1 (Sp1 transcription factor)
- SPRED2 (sprouty related EVH1 domain containing 2)
- TAF8 (TATA-box binding protein associated factor 8)
- TBCD (tubulin folding cofactor D)
- TICAM1 (TIR domain containing adaptor molecule 1)
- TRIB2 (tribbles pseudokinase 2)
- TRIM8 (tripartite motif containing 8)
- TTC23 (tetratricopeptide repeat domain 23)
- UTP14A (UTP14A small subunit processome component)
- UTP14C (UTP14C small subunit processome component)
- WDR13 (WD repeat domain 13)
- WIPF2 (WAS/WASL interacting protein family member 2)
- ZBTB16 (zinc finger and BTB domain containing 16)
- ZFAND3 (zinc finger AN1-type containing 3)
- ZFHX3 (zinc finger homeobox 3)
- ZNF384 (zinc finger protein 384)
- ZNF710 (zinc finger protein 710)
